GO term: regulation of blood vessel remodeling
Species: Rattus norvegicus
Database: Gene Ontology annotations
Description: Any process that modulates the rate, frequency or extent of blood vessel remodeling, the reorganization or renovation of existing blood vessels.
Identifier: GO:0060312
Synonyms: regulation of blood vessel remodelling
Parent terms: is a regulation of anatomical structure morphogenesis; is a regulation of tissue remodeling
Regulates: regulates blood vessel remodeling
Child terms with annotated genes: negative regulation of blood vessel remodeling (3); regulation of pulmonary blood vessel remodeling (4); positive regulation of blood vessel remodeling (7)
Aspect: biological process
Evidence codes: ISO sequence orthology; ISS sequence or structural similarity

Genes annotated directly (2):
- Ceacam1 (CEA cell adhesion molecule 1): involved in, ISS; ISO
- Flt4 (Fms related receptor tyrosine kinase 4): involved in, ISS; ISO

Further genes annotated to more specific terms (11):
- Hrgl1 (histidine-rich glycoprotein like 1)
- Abr (ABR activator of RhoGEF and GTPase)
- Bcr (BCR activator of RhoGEF and GTPase)
- Mir106a (microRNA 106a)
- Hrg (histidine-rich glycoprotein)
- Tmbim1 (transmembrane BAX inhibitor motif containing 1)
- Mir17 (microRNA 17)
- Mir27b (microRNA 27b)
- Lrp1 (LDL receptor related protein 1)
- Il18 (interleukin 18)
- Cst3 (cystatin C)
